Disease: corneal dystrophy-perceptive deafness syndrome
Species: Mus musculus
Database: Alliance of Genome Resources disease annotations
Description: A syndrome characterized by congenital corneal endothelial dystrophy and progressive, postlingual sensorineural hearing loss that has material basis in homozygous or compound heterozygous mutation in the SLC4A11 gene on chromosome 20p13.
Identifier: DOID:0111620
Synonyms: CDPD; CDPD1; congenital corneal dystrophy, progressive sensorineural deafness; Corneal Dystrophy and Perceptive Deafness; corneal dystrophy and sensorineural deafness; corneal dystrophy with progressive deafness
Parent terms: is a autosomal recessive disease; is a sensorineural hearing loss; is a syndrome; is a corneal dystrophy
Evidence codes: IEA electronic annotation

Associated genes (1):
- Slc4a11 (solute carrier family 4, sodium bicarbonate transporter-like, member 11): implicated via orthology, IEA based on SLC4A11 (Hsa)
